# DNA repair-dependent chromatin remodeling

Organism: Schizosaccharomyces pombe
Source: Gene Ontology annotations
Aspect: biological process
Evidence codes: EXP inferred from experiment; IBA biological aspect of ancestor; IC inferred by curator; IEA electronic annotation; IMP mutant phenotype; ISS sequence or structural similarity; NAS non-traceable author statement; TAS traceable author statement

A chromatin remodeling process that allows DNA repair enzyme to access genomic DNA and repair DNA lesions.

Genes annotated directly (16):
- pcn1 (DNA polymerase delta processivity factor): involved in, TAS PMID:28053344
- iec1 (Ino80 complex subunit Iec1): involved in, EXP PMID:19933844
- bdf1 (Swr1 complex bromodomain subunit Bdf1): involved in, IMP PMID:22095079; IEA
- ies2 (Ino80 complex subunit Ies2): involved in, EXP PMID:19933844
- fft3 (protein Fft3): involved in, EXP PMID:31575705
- tra1 (SAGA complex, phosphatidylinositol pseudokinase subunit Tra1): involved in, IBA
- rtt106 (histone H3.3 H4 heterotetramer chaperone Rtt106): involved in, ISS
- pcf1 (histone H3-H4 chaperone, CAF assembly factor (CAF-1) complex subunit A Pcf1): involved in, IC; NAS PMID:38376141
- bdf2 (bromodomain-containing protein): involved in, IMP PMID:22095079; IEA
- pcf2 (CAF assembly factor complex subunit B Pcf2): involved in, IC; NAS PMID:38376141
- mst1 (histone acetyltransferase, KAT5 family Mst1): involved in, IMP PMID:33723569
- pcf3 (CAF assembly factor complex subunit B Pcf3): involved in, IC; NAS PMID:38376141
- tra2 (phosphatidylinositol kinase-like protein Tra2): involved in, IBA
- ies6 (Ino80 complex subunit Les6): involved in, EXP PMID:19933844
- arp8 (Ino80 complex subunit Arp8): involved in, EXP PMID:19933844
- hst4 (histone deacetylase, Sirtuin family, NAD-dependent Hst4): involved in, IMP PMID:18344406; IBA

Genes annotated directly: involved in, IC (11):
png1, act1, eaf6, alp13, eaf7, png2, alp5, vid21, yaf9, bdc1, epl1

Complexes and other annotated entities (1):
- Chromatin assembly factor 1 complex: involved in, NAS PMID:38376141

Identifier: GO:0140861
Synonyms: DNA damage-dependent chromatin remodelling
Parent terms: is a chromatin remodeling; part of DNA damage response
